Organism: Homo sapiens
Source: DISEASES (Jensen lab), experiments channel; confidence from 1 to 5

Genes annotated directly (3):
- HLA-DQA1 (major histocompatibility complex, class II, DQ alpha 1): confidence 1, TIGA
- HLA-DRB1 (major histocompatibility complex, class II, DR beta 1): confidence 1, TIGA
- HLA-DRB5 (major histocompatibility complex, class II, DR beta 5): confidence 1, TIGA

Term: visceral leishmaniasis
A leishmaniasis that is the most severe form of the disease caused by protozoan parasites of the Leishmania genus, resulting in the infection of the internal organs such as liver, spleen and bone marrow. The symptoms include fever, weight loss, and an enlarged spleen and liver.
Identifier: DOID:9146
Synonyms: black fever; infection by visceral leishmaniasis; kala azar
Parent terms: is a bone disease; is a splenic disease; is a liver disease; is a leishmaniasis
